Congenital ectopic pupil
Homo sapiens, Enrichr library DisGeNET

Set type: genes associated with a disease
Resource: https://www.disgenet.org

Genes (9):
CPAMD8 CPLX1 CTBP1 FGFRL1 FOXC1 LETM1 MAB21L2 NSD2 PAX6
